mitotic domain 1
Drosophila melanogaster, FlyBase phenotype annotations (phenotypic class, or the anatomical structure affected)

The first mitotic domain to complete interphase 14 and enter mitosis, doing so approximately 70 minutes after the start of interphase 14. It is located dorsolaterally at the anterior the animal, and is bilaterally symmetric.

Identifier: FBbt:00000060
Synonyms: mitotic domain delta14-1
Parent terms: is a mitotic domain; part of stage 7 embryo; part of stage 8 embryo

Genes whose perturbation gives this phenotype (67):
- 14-3-3epsilon (14-3-3epsilon): 14-3-3ε<j2B10> (embryonic cycle 14) PMID:11682604
- 5-HT2A (5-hydroxytryptamine (serotonin) receptor 2A): 5-HT2A<a.Y32.hs> (extended germ band stage) PMID:10495273
- Abl (Abl tyrosine kinase): Abl<4> (extended germ band stage) PMID:11756472; Abl<unspecified> (extended germ band stage) PMID:11756472
- abo (abnormal oocyte): ao<1> (extended germ band stage) PMID:7498741
- Antp (Antennapedia): Antp<3,4.A.hs> (extended germ band stage) PMID:9171376; Antp<1.D,4.E.A.hs> (extended germ band stage) PMID:9171376; Antp<1,2,3,4.A.hs> (extended germ band stage) PMID:9171376; 1 more
- bcd (bicoid): bcd<6> (extended germ band stage) PMID:7600960
- CycB (Cyclin B): CycB<+t10> (embryonic cycle 14) PMID:17151243; CycB<+t10> (embryonic cycle 14) PMID:12454065; CycB<+t10> (embryonic cycle 12) PMID:17151243; 2 more
- CycE (Cyclin E): CycE<hs.PR> (extended germ band stage, heat sensitive) PMID:10207153
- dpp (decapentaplegic): dpp<H46> PMID:14534137; dpp<H46> (extended germ band stage) PMID:9869644
- Drp1 (Dynamin related protein 1): Drp1<D46> (extended germ band stage) PMID:8001779
- dup (double parked): dup<a1> (embryonic cycle 16) PMID:15514062; dup<a1> (embryonic cycle 16) PMID:17185321; dup<a3> (embryonic cycle 16) PMID:17185321
- ea (easter): ea<161.13> (extended germ band stage) PMID:9258679
- ecd (ecdysoneless): ecd<1> (extended germ band stage) PMID:12958367; ecd<1> (extended germ band stage)
- EcR (Ecdysone receptor): EcR<GAL4::LBD.hs> (extended germ band stage) PMID:12958367
- Egfr (Epidermal growth factor receptor): Egfr<JE1> (extended germ band stage) PMID:8946251; Egfr<k05115> (extended germ band stage) PMID:9927461; Egfr<f1> (extended germ band stage) PMID:1576953; 4 more
- eve (even skipped): eve<hs.PS> (extended germ band stage) PMID:7600960; eve<3> (extended germ band stage) PMID:7600960
- Fmr1 (Fragile X messenger ribonucleoprotein 1): Fmr1<3> (embryonic cycle 12) PMID:17110444
- fog (folded gastrulation): fog<4> (extended germ band stage)
- ftz (fushi tarazu): ftz<13> (extended germ band stage) PMID:7600960
- grp (grapes): grp<06034> (embryonic cycle 12) PMID:10980701; grp<unspecified> (embryonic cycle 12) PMID:7925016
- hb (hunchback): hb<4> (extended germ band stage) PMID:7600960
- hry (hairy): hry<26> (extended germ band stage) PMID:7600960
- if (inflated): if<k27e> (extended germ band stage) PMID:7750648; if<B4> (extended germ band stage) PMID:7750648
- InR (Insulin-like receptor): InR<232> (extended germ band stage) PMID:7628438; InR<31> (extended germ band stage) PMID:7628438; InR<242> (extended germ band stage) PMID:7628438; 1 more
- kni (knirps): kni<2> (extended germ band stage) PMID:7600960; kni<10> (extended germ band stage) PMID:7600960
- Kr (Kruppel): Kr<1> (extended germ band stage) PMID:7600960
- L (Lobe): L<rev6-3> (extended germ band stage) PMID:12163404
- l(2)gl (lethal (2) giant larvae): l(2)gl<ts3> (extended germ band stage) PMID:8681808
- mei-41 (meiotic 41): mei-41<D3> (embryonic cycle 14) PMID:10655588
- mew (multiple edematous wings): mew<498> (extended germ band stage) PMID:7750648; mew<M6> (extended germ band stage) PMID:7750648
- mus304 (mutagen-sensitive 304): mus304<unspecified> (embryonic cycle 12) PMID:10733527; mus304<unspecified> (embryonic cycle 14) PMID:10733527
- mys (myospheroid): mys<1> (extended germ band stage) PMID:15028211; mys<11> (extended germ band stage) PMID:7750648
- N (Notch): N<icd.hs> (extended germ band stage) PMID:11782316; N<ECN.hs> (extended germ band stage) PMID:11782316
- nanos (nanos): nanos<L7> (extended germ band stage) PMID:7600960
- Nmt (N-myristoyl transferase): Nmt<j1C7> (extended germ band stage) PMID:11139338
- pav (pavarotti): pav<M187> (embryonic cycle 16) PMID:9585508; pav<M547> (embryonic cycle 16) PMID:9585508; pav<B200> (embryonic cycle 16) PMID:9585508; 1 more
- pb (proboscipedia): pb<hs.PP> (extended germ band stage) PMID:9362475; pb<hs.PP> (extended germ band stage) PMID:10322642
- peb (pebbled): peb<EH704a> (extended germ band stage) PMID:10491260; peb<hnt-1> (extended germ band stage) PMID:10491260; peb<hnt-1> (extended germ band stage) PMID:8946251; 4 more
- Pu (Punch): Pu<rWE67> (extended germ band stage) PMID:10495273
- raw (raw): raw<k04306> (extended germ band stage) PMID:7789767; raw<k03703> (extended germ band stage) PMID:9927461; raw<1> (extended germ band stage) PMID:10518507; 2 more
- Rho1 (Rho1): Rho1<Ebr233> (extended germ band stage) PMID:14668390; Rho1<Ebr246> (extended germ band stage) PMID:14668390
- run (runt): run<23> (extended germ band stage) PMID:7600960
- sax (saxophone): sax<2> (extended germ band stage) PMID:8134837; sax<1> (extended germ band stage) PMID:8134837
- scb (scab): scb<X6> (extended germ band stage) PMID:9409675; scb<Vol-3> (embryonic stage 13) PMID:17034783; scb<Vol-3> (embryonic stage 15) PMID:17034783; 2 more
- sced (scrambled): sced<1> (embryonic cycle 12) PMID:10209095
- scw (screw): scw<1> (extended germ band stage) PMID:1618145; scw<4> (extended germ band stage) PMID:1618145
- shot (short stop): shot<k03405> (extended germ band stage) PMID:9832555; shot<k03010> (extended germ band stage) PMID:9832555; shot<V168> (extended germ band stage) PMID:9832555
- sog (short gastrulation): sog<Y506> (extended germ band stage) PMID:10393112
- SoxN (SoxNeuro): SoxN<U6-35> (extended germ band stage) PMID:12183374
- sqh (spaghetti squash): sqh<AX3> (extended germ band stage) PMID:15190355
- Src64B (Src oncogene at 64B): Src64B<Δ540.hs.2sev> (extended germ band stage, heat sensitive) PMID:8378088; Src64B<hs.2sev> (extended germ band stage, heat sensitive) PMID:8378088
- srp (serpent): srp<PZRV15> (extended germ band stage) PMID:9012522; srp<PZRV5> (extended germ band stage) PMID:9012522; srp<PZRV12> (extended germ band stage) PMID:9012522; 25 more
- srw (shrew): srw<B18> (extended germ band stage) PMID:1765005
- stg (string): stg<2> (embryonic cycle 14) PMID:10613895
- stmA (stambha A): stmA<12> (extended germ band stage) PMID:8150294; stmA<7> (extended germ band stage) PMID:8150294
- swa (swallow): swa<unspecified> (pre-blastoderm stage) PMID:12070614
- tkv (thickveins): tkv<8> (embryonic stage 15) PMID:17034783; tkv<8> (embryonic stage 13) PMID:17034783
- Tl (Toll): Tl<DB1> (extended germ band stage) PMID:1827421
- tld (tolloid): tld<unspecified> (extended germ band stage)
- tral (trailer hitch): tral<d09277> (embryonic cycle 12) PMID:17110444; tral<e03082> (embryonic cycle 12) PMID:17110444
- trbl (tribbles): trbl<EP1119> PMID:10850493
- tsg (twisted gastrulation): tsg<2> PMID:9232597
- ttk (tramtrack): ttk<69.hs> (extended germ band stage, heat sensitive) PMID:9226453
- tup (tailup): tup<1> (extended germ band stage) PMID:8946251; tup<unspecified> (extended germ band stage)
- ush (u-shaped): ush<unspecified> (extended germ band stage); ush<2> (extended germ band stage) PMID:8946251
- zen (zerknullt): zen<7> (extended germ band stage) PMID:6421639
- zip (zipper): zip<1> (extended germ band stage) PMID:15190355; zip<2> (extended germ band stage) PMID:15190355
